Cell type: Stem cells, Lung
Species: Homo sapiens
Database: singleCellBase
Subtypes: Alveolar stem cells
Papers: Three-Dimensional Human Alveolar Stem Cell Culture Models Reveal Infection Response to SARS-CoV-2
Tissue: Lung

Markers, PMID 33142113 (1):
AQP5
